# PMC10076348-41467 2023 37339 MOESM7 ESM.xlsx-Full Buffering TR Up-Gene

Organism: Homo sapiens
Source: Enrichr library Rummagene signatures
Set type: gene sets mined from supplementary tables of open-access papers
Resource: https://rummagene.com/

Labelled up (138):
CMTM1, IER2, SELENON, DNAJC22, CATIP, ADCY8, TMPRSS7, HAPLN3, KLF6, LHX9, PRX, APOBEC3H, GRIN2C, CAPS2, FOXRED2, GLB1L, SNTG1, ADGRL4, LRRC4C, ME1, FOSL1, APOBEC3G, FOSL2, RELB, UST,
STAT2, SYNPO2, DPF3, LPCAT3, TRAPPC3L, DLC1, LRATD2, MARVELD3, SLFN5, C1QTNF6, HOGA1, TNFSF9, RHOBTB3, ENG, HNF1B, RBM47, SULT1C4, SPRY1, KCNK6, SLC30A3, EBF2, SLC35F2, MBOAT1, CD38, IL4R,
EDN1, TCTA, UEVLD, NIPAL2, IFIT3, SUSD5, SORCS3, ORAI3, CFAP70, NXPH4, PLA2G4C, IL10RB, APOBEC3F, LHX5, ATP8B1, CSRP1, GLB1L3, ZNF474, BNC2, PRRX1, PKD1L2, PPIC, CRHBP, TPM2, APOBEC3B,
VMP1, IKBIP, CA3, NPR3, GRPR, POU4F1, PODNL1, PPP1R1B, RGS6, CREG2, NUAK2, RFTN2, LIMS2, CYGB, CFLAR, APOL1, RGS4, HOXB7, C1QL4, ADAM33, HOXB6, FAM114A1, CFAP221, POU5F1B, LGALS8,
CCDC69, SPINK5, BCAT2, CDHR3, GPR37L1, PSMD5, OPRK1, POU5F1, OSMR, ITPR2, DGKQ, EXO5, PDPN, TMEM163, NUDT19, APOBEC3D, PPP1R42, HAS2, SULT1C3, ANXA11, SAMD11, TIGAR, EGF, TICAM1, CD109,
CXCL16, CNN2, BDNF, APOL2, MYO1C, RUBCN, CRISPLD2, ECE1, THNSL2, DRC12, PLCL1, PTPRH, INSYN1

Study: PMC10076348
